NCI-H1355
Homo sapiens, Harmonizome dataset Klijn et al., Nat. Biotechnol., 2015 Cell Line Gene CNV Profiles

Set type: cell line
Association: gene-cell line associations by copy number variation of gene across cell lines
Measurement: copy number variation by microarray

High copy number (1642):
LMBR1L, TUBA1B, TUBA1A, DHH, RHEBL1, MIR582, KMT2D, GXYLT1, PDZRN4, TDRP, PEX11A, KIF7, PLIN1, TICRR, SLC4A8, IDH2, ZNF710, MCTP2, KCNC2, CAPS2, GLIPR1L1, SLCO4C1, NGRN, GDPGP1, SLCO6A1,
ZNF774, GABARAPL3, CIB1, SEMA4B, TTLL13, MUCL1, MIR548AP, KRT85, OR4F13P, ARRDC4, FBXO25, FAM87A, RPL23AP53, ZNF596, OR4F21, KRT81, LOC100509764, KRT83, KRT86, UNQ9370, LINC00924, ATF1, TFCP2, HIGD1C, CSRNP2,
LETMD1, TMPRSS12, TMT1A, SLC11A2, POU6F1, LRRK2, GOLGA6L3P, WDR93, LOC100507311, PRKAG1, MIR1302-10, WASH3P, OR4F4, DDX11L9, FAM138E, LOC100128108, TM2D3, GOLGA8VP, TARS3, NR2F2, MIR1469, NR2F2-AS1, PDE4D, PGPEP1L, BIN2,
GALNT6, CELA1, LINC00928, SMAGP, DAZAP2, TOR3A, SOAT1, ABL2, RNF138P1, MIR5687, PLPP1, MTREX, LETR1, ATXN7L3B, ASB9P1, OR4F15, OR4F6, FAM25BP, ANXA8L1, LOC100507053, CHD2, ADH4, LYSMD4, RAB21, LOC643797,
TBC1D15, MRS2P2, AXDND1, ADH1B, ADH1A, ADH6, SHLD2P3, NPHS2, PCNAP1, COL2A1, CCDC184, ASB8, PFKM, SENP1, TMEM106C, MEF2A, GOLPH3, IRAK3, LLPH, TMBIM4, ADH5, TMEM88, KDM6B, NAA38, CYB5D1,
FAM20B, MUC19, PRICKLE1, GYG2P1, METAP1, DNAH2, FAABTP, VDR, ADH1C, MSRB3, MIR3684, PUS7L, PCED1B-AS1, MIR4698, EIF4E, PCED1B, GRIP1, MAP2K3, C4orf17, TRMT10A, ADH7, YAF2, THAP2, ZFC3H1, ALG10B,
IL22, LOC100507195, SAXO6, CHD3, SCARNA21, IL26, RPL29P2, EFNB3, LOC284023, SNORA70G, MTTP, RAP1B, AMIGO2, NELL2, PPHLN1, ZCRB1, LOC100507330, CAND1, IRAK4, TWF1, RACGAP1P1, DBX2, SFN, GPN2, PTPRB,
GPATCH3, HSPG2, MIR3118-3, TP53, TMEM102, FGF11, CHRNB1, MIR3118-2, MIR3118-1, ANKRD20A12P, ZDHHC18, PIGV, ZBTB4, DYRK2, MYRFL, C4orf54, LOC100507250, TRAPPC1, KCNAB3, WRAP53, ARID2, ARID1A, PTPRU, CD68, ATP1B2,
MPDU1, FXR2, SAT2, SHBG, SOX15, SLC9A1, GLOD4, DBIL5P, RAB3IP, LINC00923, SPEM2, SPEM1, NLGN2, GEMIN4, MRM3, DNM1P46, PITPNA, POLR2A, CNTROB, SLC35G6, SCARNA1, PPP1R8, IFNG, LOC100507175, SCAF11,
LINC00938, DAPP1, LAMTOR3, SNORA67, SENP3, SNORD10, SNORA48, TNFSF13, EIF4A1, SENP3-EIF4A1, MECR, TNFSF12-TNFSF13, TNFSF12, NR0B2, ALAS1, TWF2, TLR9, PPM1M, CPSF6, MIR1279, YEATS4, LYZ, CNKSR1, CATSPER4, ZNF593,
MIR1976, CELA3B, FAM110D, KCNMB4, PITPNA-AS1, RPS6KA1, SLC38A4, NUP107, IQGAP1, SRSF4, IFI6, TMEM200B, MYO1C, THEMIS2, RPA2, EPHA8, STX12, FAM76A, EPHB2, HMGN2, DHDDS, TLCD3A, MACO1, RHCE, LDLRAD2,
INPP5K, NUDC, SLC35E3, TRNP1, OSTCP2, KDF1, TENT5B, AHDC1, KCNJ12, RHD, SELENON, C1QA, ZBTB40, MAN1C1, FGR, TMEM256, TMEM256-PLSCR3, PLSCR3, GAS7, TEX46, FCN3, HTR1D, LUZP1, MIR3115, KDM1A,
MIR4419A, PHACTR4, SMPDL3B, XKR8, WNT4, UBXN11, CEP85, SH3BGRL3, LDLRAP1, CDC42, WDTC1, MAP3K6, HELB, TMEM50A, CD52, WASF2, SYF2, RSRP1, LIN28A, PAFAH2, CD164L2, CTC1, PFAS, NTN1, TNK1,
CELA3A, DNAJC8, ATP5IF1, PDIK1L, CRYBG2, LOC646471, MTFR1L, LINC00339, AUNIP, PAQR7, SLC30A2, TRIM63, STMN1, EXTL1, RNY5, SESN2, C1QB, C1QC, MIR4684, EPB41, AURKB, RCVRN, PADI4, RCC1, SNORA73B,
ARHGEF10L, LRRC47, SNORA73A, SNHG3, CCDC42, ZNF683, AIPL1, CEP104, RAB42, TRNAU1AP, SNORD99, SNORA61, SNHG12, SNORA16A, SNORA44, PTAFR, MYH10, WSCD1, TIMM22, CROCC, LINC00324, ARRB2, VWA5B1, CNTN1, PRDM16,
GPR3, LINC01141, BORCS6, MIR4521, DCDC2B, EIF3I, IQCC, TMEM234, TMEM107, CCDC28B, DLG4, GUCY2D, SLC2A4, MIR324, LOC100506801, PHF23, DVL2, ACADVL, MTMR9LP, ELP5, CTDNEP1, GABARAP, CLDN7, ECE1, PADI6,
MFSD6L, GPS2, RCC2, SYTL1, LOC100130876, GLP2R, ASGR1, SLC43A2, NEURL4, PIK3R6, SMIM1, TXLNA, PRPF8, EIF5A, FAM167B, MFAP2, OPRD1, PIK3R5, SPDYE4, YBX2, HNRNPR, SNORD118, PER1, VAMP2, NXN,
MIR4253, TMEM238L, VPS53, ACTL8, SLC25A35, RANGRF, ATP13A2, TAF12, PELP1, LINC00842, LINC01134, MIR3917, CAPZB, LOC100506191, LOC654342, ALOX15B, UBR4, MED18, TMEM222, PAX7, PITHD1, PITPNM3, GALE, LYPLA2, RPL11,
RAP1GAP, ELOA-AS1, ELOA, COL16A1, MYBBP1A, USP48, SPNS2, AKR7A2, C1orf174, DFFB, COX7B2, RTN4RL1, PIRT, EYA3, RILP, LCK, HDAC1, FAM229A, MARCKSL1, RAP1GAP2, TSSK3, LOC728392, KPNA6, MIR4418, MYH2,
MYH1, CCDC27, SCARF1, HES7, PIMREG, MYH8, MYH4, MYH13, DNAJB14, SLC52A1, LOC339166, HCRTR1, PEF1, OR1D5, MIR4251, LIAT1, STX8, MIR4314, HMGCL, ALOX12B, ALPL, ID3, E2F2, KIF17, TMEM220,
PLD2, SLC66A1, OR3A4P, ARHGEF15, PADI2, YTHDF2, SPCS2P4, UBXN10, MST1P2, RNU1-3, FAM231A, CROCCP2, OR1D2, PLA2G2C, BSDC1, NDEL1, IGSF21, MINK1, TRPV3, GMEB1, RNU11, CRK, CNR2, TRPV1, MIR1290,
PSMB6, MYH3, FAM231B, NBPF1, RNU6-48P, LOC644961, ESPNP, LOC440570, ALOXE3, LOC644083, SRR, SCO1, MAGOH2P, ADPRM, MDS2, ZNF436, NLRP1, ALDH4A1, ZNF436-AS1, MST1L, FAM231C, RNU1-4, METTL16, C1orf94, CFAP52,
CPLANE2, SH2D5, NBPF3, LOC284009, SDHB, MIR3675, ASGR2, OR1G1, NIPAL3, RPA1, SMTNL2, KIF1C, HP1BP3, GFOD3P, LOC100288728, LOC100506985, TINAGL1, LOC284632, NECAP2, CROCCP3, CLIC4, RNU1-1, SHISA6, ASAP3, OR1A2,
CLEC10A, FUCA1, OR3A1, MATN1, MATN1-AS1, DPH1, IFFO2, OR3A2, SGSM2, MNT, MIR4254, OR3A3, KRABD2, RPL26, OR1E1, RNF222, TP73, ADGRB2, MIR4695, USP43, EIF4G3, LOC100128288, TAS1R2, NCMAP, ANKFY1,
GGT6, RNU1-2, SNORD91B, SNORD91A, TSR1, RNPS1, ODF4, SERPINF2, MYOM3, SRSF10, ATP2A3, MIR378F, PNRC2, OVCA2, IL22RA1, ACAP1, NR2F6, USE1, OCEL1, LOC400743, MIR4717, MIR3677, MIR940, RCAN3AS, TMCO4,
FBXO42, PADI1, SNORD103A, IGKV1OR10-1, SRRM1, WDR81, CAMK2N1, MUL1, RCAN3, GABRA2, TCEA3, EMC1, MRPL34, MIR3183, PUM1, SMG6, SERPINF1, PRDM16-DT, MIR1253, SHPK, ACTRT2, BACC1, BCL6B, MIR497, MIR195,
RNASEK-C17orf49, MIR497HG, RPH3AL, LINC01346, OR1A1, MIR1256, STPG1, KLHDC7A, ECI1, TMEM39B, OR1D4, MIR5585, RNASEK, SDC3, SNORD103C, PRO0611, DNAH9, CYB5D2, GRHL3, PLA2G2F, KCTD11, TMEM95, GABRG1, SPATA21, EFHD2,
SZRD1, PLEKHA8P1, OTUD3, OR1E2, KHDRBS1, P2RX1, LOC100506730, CDA, LOC100506388, PINK1, PADI3, RUNX3, LGR5, ARHGEF16, ABHD8, FBXO39, MED11, DHRS7C, ANKLE1, BABAM1, IFNLR1, HMGA2, MEGF6, PLA2G2E, PLVAP,
SPATA22, TLCD2, GGT8P, GABRA4, DDA1, GTPBP3, ANO8, FAM43B, MIR22HG, MIR22, USHBP1, GABRB1, GLUD1P2, SHLD2P1, CLUH, SLC25A11, FNDC5, LAPTM5, LOC100288798, MIR212, MIR132, HIC1, ENO3, INCA1, CAMTA2,
PFN1, SPAG7, MIR3972, SERINC2, NHSL3, YARS1, DDOST, SNORD103B, SLC16A11, ALOX15, EXOSC10, RNF207, PTP4A2, ICMT, SRM, MASP2, ZZEF1, MYO9B, RNF167, LOC100506713, ALOX12, PHOX2B, FHAD1, PLA2G2D, MICOS10-NBL1,
MICOS10, XAF1, CTNS, MIR4420, RNF186, CXCL16, ZMYND15, KIAA0753, TTC34, C17orf107, CHRNE, TXNDC17, CAMKK1, ASPA, TMEM232, MED31, GHR, PAFAH1B1, MIR548F3, SPNS3, E4F1, PRDM2, P2RX5-TAX1BP3, DNASE1L2, TEKT1,
S100PBP, LOC153684, LOC100132356, BEND4, ANXA2R, DDI2, ALOX15P1, MIR4520-1, MIR4520-2, C17orf100, PLEKHM2, ACTR3BP2, SLC25A34, TMEM82, PLA2G5, GP1BA, CAMTA1, FABP3, ARHGEF19, LOC100506639, UBE2G1, WRAP73, TPRG1L, DERL2, MIS12,
HPCA, TMEM54, SMYD4, CSMD2, BST2, ELAC2, MVB12A, SLC30A9, DCAF4L1, KCTD8, TMEM33, ICMT-DT, MTOR, HES3, ATP8A1, MRTO4, AKR7A3, AKR7L, P2RX5, DHX33, RPL22, SLC16A13, GPR153, SHISA3, UBIAD1,
ANGPTL7, MTOR-AS1, SCIMP, LOC100130950, ZNF594, LINC01226, LDC1P, AZIN2, FLJ32255, LOC730974, MLST8, AK2, GLTPD2, VMO1, USP6, ZFP3, LOC389607, ABR, PLA2G2A, ZNF232, MIR4425, SPEN-AS1, PGP, SLC13A5, BRICD5,
GRXCR1, SPEN, LOC648987, DMTN, N4BP2, LOC344967, YWHAE, BMP1, HR, ZBTB35, TMEM51, EMC6, TAX1BP3, PEBP4, FHIP2B, NKAIN1, SYNC, LOC284661, NUDT18, PEX10, RBBP4, KAZN, BPY2C, CDY1, TTTY17C,
DAZ3, DAZ4, GOLGA2P3Y, TTTY3, TTTY4C, CSPG4P1Y, RER1, MIR551A, BPY2B, TTTY3B, TTTY17B, TTTY4B, CDY1B, GOLGA2P2Y, RNF19B, C1QBP, SPOCD1, ATP9B, TRARG1, PDLIM2, PDPN, H6PD, SUGP2, NBL1, TRIM62,
CUX2, LOC100130071, ZCCHC17, PGM2, SLC25A46, SNRNP40, ERICH1, CTRC, ALOX12P2, LIMCH1, ACOT7, PLCXD3, BIN3, EPHA2, BIN3-IT1, ZNF18, TM4SF5, LGI3, SCARA5, CCAR2, MTHFR, REEP4, TARDBP, CTDP1, TBC1D1,
LOC100506827, HTR6, LOC100505811, GFRA2, C8orf58, PHYHIP, CELA2B, CELA2A, CASP9, LOC401442, UQCRHL, FBLIM1, NPHP4, ZBTB17, CASZ1, ZBTB8B, EGR3, MAP2K4, FAM90A20, NIM1K, DNAJC16, NFATC1, FER, KIAA2013, LINC00273,
ARMC6, SORBS3, VAV2, HS3ST3B1, SLC25A42, RAB9BP1, C19orf44, HSPB7, LOC286114, RBM47, SRARP, MIR4802, HAUS8, RFXANK, CHERP, BORCS8, SLC35E1, CLCN6, FAM174A, BORCS8-MEF2B, AGMAT, SYT15, MED26, SMIM7, PAM,
HASPIN, NPPA, NPPA-AS1, NR2C2AP, TMEM221, R3HCC1, BHLHA9, NWD1, RABEP1, RPAIN, NUP88, RELL1, C1orf167, FBXO2, PDS5A, TMEM51-AS1, GRIK3, DISP3, DOCK5, DLGAP2, EPHX2, MARCHF3, DOK2, NPPB, FBXO44,
MIR640, CLSTN1, NXNL1, ARAP2, SUGP1, C5orf63, TEKT2, MMEL1, SIN3B, F2RL3, ZNF236, PCDHB1, GATAD2A, LINC00670, PRXL2B, CLCNKA, RNU5E-1, APBB2, RHOBTB2, DEFB109B, USP17L1, USP17L4, FAM66B, ZNF705G, SFTPC,
CORIN, RHOH, PLOD1, XPO7, COMMD8, LINC00965, FAM90A3, FAM90A15, FAM90A5, FAM90A13, ZBTB8A, PIK3CD, MGC12916, ADPRS, DOC2B, LOC100506371, ITGAE, FGF17, TMEM161A, AADACL3, MIR548P, ST8SIA4, MAD2L2, MIR744, FBXO6,
DRAXIN, CIROZ, HES2, NPM2, AGTRAP, CHD5, COLGALT1, COX10, NCAN, GPRIN2, LOC100505727, KCNG2, DTHD1, LRRC3, MDM2, MIR34A, TSLIG1, SELENOP, CCDC152, NFXL1, CNGA1, TMEM38A, LINC00992, LOC100506504, GPR157,
ARHGAP44, MORN1, FAAP20, PCDHB8, OCIAD2, LOC100507156, TMEM240, LOXL2, RERE, LOC100129534, MIR4689, SSU72, GNPDA2, LZTS1, ATAD3A, TNFRSF8, PCDHB6, PCDHB7, CHMP7, USP17L3, USP17L8, FAM90A12, FAM66E, MIR548I3, UCHL1,
PCDHB17P, NWD2, ZNF705B, FAM90A10, FAM90A14, FAM90A9, DEFB4B, DEFB4A, DEFB107B, DEFB107A, SPAG11B, SPAG11A, LOC115110, DEFB105A, DEFB105B, FAM90A8, FAM90A18, DEFB106A, DEFB106B, DEFB103B, DEFB103A, TNFRSF14, DEFB104B, DEFB104A, FAM90A7,
PRR23D2, PRR23D1, FAM90A19, ATAD3B, AJAP1, LRRC3-DT, TSSK6, NSUN7, CBLN2, CHRNA9, ADAMTS19, NUGGC, HES5, LOX, MAU2, PCDHB5, PANK4, PRKCZ, YIPF7, TSPAN5, GUF1, POLR3D, TM6SF2, PCDHB16, CFAP107,
CHSY3, SRFBP1, CFAP74, MIR320A, PCDHB2, PCDHB3, PCDHB4, MIR1269B, NUP155, MEF2B, UNC13A, KCTD9, GABRD, MIR4252, CLU, ESPN, FAM86B3P, WDR70, CWH43, GIN1, PPIP5K2, CDCA2, SALL3, COL8A2, PLEKHG5,
CDRT15P1, LOC100507071, PGCKA1, CDRT15, EXOC6B, ZAR1, SLC10A4, ATAD3C, PRAMEF11, PRAMEF1, NPY4R, CALR3, NCDN, NIBAN3, PGLS, TFAP2E, FRYL, LOC100508631, PER3, RFC1, LOC727721, VAMP3, MIR1255B1, KIAA0319L, COX10-DT,
CPLANE1, SH2B3, PCDHB13, PCDHB18P, PCDHB19P, PCDHB14, PCDHB12, TSPEAR-AS2, PTTG2, LOC100133050, LOC286083, PCDHB9, PCDHB11, PCDHB10, MIR4287, SPSB1, KLHL21, PCDHAC2, ATP10D, TMEM117, KBTBD11, LOC100131655, MIR3674, CHRNA2, KCNAB2,
LOC645321, ST6GALNAC4, DPM2, PIP5KL1, NDUFA13, PHC2, MIR3605, RAB3A, LSM10, DFFA, CORT, SLC27A1, CENPS-CORT, LOC100129476, MPV17L2, PCDHGB8P, CENPS, KLF3-AS1, PIWIL2, ZMYM4, SNORA59A, PEX14, PCDHGA1, LOC100507377, TMEM52,
MYOM2, GNRH1, CALML6, PRAMEF12, PHF13, TAS1R1, ZBTB48, AADACL4, CLN8, DHRS3, YJEFN3, CILP2, CPAMD8, PCDHGA2, TNFRSF10D, TNFRSF10A, KLHL5, HAPLN4, TNFRSF10A-DT, PCDHGA3, PCDHGB1, UTS2, PCDHAC1, PCDHGA4, SLC2A5,
WDR19, PCDHGB2, TNFRSF10B, MAP7D1, OCIAD1, PCDHGA5, MIR4460, TRAPPC3, PCDHGB3, PTK2B, MFN2, NOL9, MIIP, PCDHGA6, SKI, AURKAIP1, PCDHGA7, NEFL, LOC148413, MRPL20, CCNL2, SNCAIP, PCDHA13, PCDHA12, NIPAL1,
OLFM1, TMEM156, INTS11, TNFRSF25, PRAMEF7, PRAMEF10, PCDHA11, PRAMEF22, PCDHGB4, PRAMEF6, PRAMEF4, ENO1-AS1, ENO1, MXRA8, CSMD2-AS1, HMGB4, LOC728637, PCDHGA8, C2orf81, DCTN1, DCTN1-AS1, WDR54, HMGA1P8, LZTS1-AS1, PRAMEF2,
VPS13D, VWA1, ANKRD65, TMEM278, ZNF407, SMIM14, GLIS1, SEC24A, LINC00685, PCDHGB5, LOC649330, HNRNPCL1, PCDHGA9, CSGALNACT1, NEFM, PDE4C, MCPH1, PCDHGB6, PLCXD1, THAP3, PIK3CD-AS1, MIR596, FAM114A1, UGDH-AS1, LRRTM4,
SLC4A5, LOC400655, C8orf74, ARHGEF10, TRPM2, FNDC10, MIR5591, DNAJC11, PCDHGA10, TLR10, TLR1, TLR6, MIR574, PCDHB15, DVL1, MIB2, LOC100505853, SLC66A2, LOC645010, SLC5A5, PARD6G, SLC27A6, RPL18A, SNORA68, XKR6,
LOC400661, PCDHGB7, RTKN, FBXL17, ZNF362, MACIR, IFI30, PCDHGA11, PIK3R2, DPYSL2, PTPRR, COL5A1, MMP23B, PART1, MEGF10, CDH7, PHETA1, FPGT-TNNI3K, PRR16, PARD6G-AS1, OSCP1, LOC401127, FBXO41, EEIG1, KLF3,
ZNF638-IT1, ZNF638, TNNI3K, DTWD2, MIR4801, ST6GALNAC6, MINAR2, PBX4, SLC18A1, LPAR2, SMYD5, PRADC1, GMIP, GJB4, ACAP3, CDK11A, GJB5, SLC25A33, TMEM201, SLC2A7, SMIM21, PLCH2, ATP6V1B2, LOC339298, SKP1, MIR4286,
CCT7, HOMER3, NEGR1, SLC45A1, EPS15L1, LOC729966, NKX2-6, FBXO15, SURF2, SURF4, MBP, PUSL1, MYOCD, TAS1R3, SLAIN2, CPTP, STKLD1, ZNF474, DDX49, SLC39A14, INO80B-WBP1, WBP1, MOGS, MRPL53, INO80B,
MIR598, SAMD11, UBE2K, MIR4255, CAMLG, CCDC142, TIMM21, ACSL6, MIR4417, PRAMEF26, FAM131C, KLB, MIR552, ANGPT2, THRAP3, DYSF, MIR4632, RNU6ATAC, MAP1S, TNFRSF1B, FNIP1, ATXN2, PEMT, CDKL3, CTNNBIP1,
UBE2J2, LITATS1, ZC3H12A, TNFRSF10C, EMX1, SLC35E2A, ENTPD4, PCDHGA12, TXK, ADAM7, UGDH, CDC42SE2, CA6, RPL7A, SURF1, SNORD36A, SNORD36C, SNORD36B, SNORD24, MED22, SNAR-H, MMP23A, SCNN1D, NOC2L, SCARA3,
PLEKHN1, RPL9, ADNP2, WDR5, CLDN14, PTGR3, NCBP3, IQCN, LRRC38, JAK3, FTMT, RXRA, LOC254896, LOC286059, B3GALT6, MIR1244-2, STK40, ISOC1, TAF7, MIR4633, PGD, FBN2, C5orf24, EVA1B, MNMIP1,
LOC100506532, DDX46, ZNF516, ZSCAN20, TSLP, WDR36, EPB41L4A, SLC25A2, LIAS, LOC100287015, LOC100287934, LOC100132287, OR4F29, FAM87B, WASH7P, LOC100288069, MTND2P28, LOC100133331, LOC729737, OR4F16, OR4F5, DDX11L1, MIR1302-2, LOC100653296, FAM138A,
MIR3188, JUND, NREP-AS1, TSHZ1, LOC100131395, DEPDC1B, CAMK4, NADK, RAPGEF6, RBMY1J, TTTY17A, DAZ2, DAZ1, TTTY6, TTTY4, BPY2, PRY, HS3ST3A1, TXNL4A, HSBP1L1, KIF1B, ATP13A1, LOC100505887, LOC100506974, DEFA5,
NOTO, EBF2, NKX3-1, FCN1, LBX2, PCGF1, LBX2-AS1, TTC31, CSNK1G3, PPP3CC, REXO4, PSMB2, PPP2CA, MAST3, FCHO1, GNB1, MIR3661, LOC400736, PRAMEF19, PRAMEF16, PRAMEF17, PRAMEF14, PRAMEF15, LOC391003, PRAMEF5,
PRAMEF8, PRAMEF9, PRAMEF20, CHAF1B, CDK11B, XKR5, CDH19, NDC1, GJB3, LOC441601, TCF7, KLHL17, RBFADN, YIPF1, SDF4, FLJ44313, DEFA4, PDXK, GJA4, HNRNPA1P33, PNMA2, HSPA4, UBE4B, C1QTNF12, ZCCHC10,
STC1, CSMD1, NREP, TEC, APLF, ADAMDEC1, ERRFI1, FBXO48, ADAM28, LOC100506022, MSRA, MRPS15, CSF3R, DLGAP3, CTNNA2, STARD4
